Organism: Homo sapiens
Source: Enrichr library Rummagene transcription factors
Set type: gene sets mined from supplementary tables of open-access papers
Resource: https://rummagene.com/

Genes (18):
- CINP (cyclin dependent kinase 2 interacting protein)
- CUL1 (cullin 1)
- DUSP1 (dual specificity phosphatase 1)
- GADD45A (growth arrest and DNA damage inducible alpha)
- KLF11 (KLF transcription factor 11)
- KLF4 (KLF transcription factor 4)
- PCNA (proliferating cell nuclear antigen)
- PDCD2 (programmed cell death 2)
- PDCD4 (programmed cell death 4)
- PDCD6 (programmed cell death 6)
- PLK2 (polo like kinase 2)
- POLA1 (DNA polymerase alpha 1, catalytic subunit)
- POLD1 (DNA polymerase delta 1, catalytic subunit)
- POLE (DNA polymerase epsilon, catalytic subunit)
- PPARD (peroxisome proliferator activated receptor delta)
- PPP1R15A (protein phosphatase 1 regulatory subunit 15A)
- SFN (stratifin)
- VEGFA (vascular endothelial growth factor A)

Gene set: PMC3235040-1476-511X-10-190-S1.PDF-11-CEBPB CEBPB
Study: PMC3235040
